GO term: four-way junction DNA binding
Species: Dictyostelium discoideum
Database: Gene Ontology annotations
Description: Binding to a DNA segment containing four-way junctions, also known as Holliday junctions, a structure where two DNA double strands are held together by reciprocal exchange of two of the four strands, one strand each from the two original helices.
Identifier: GO:0000400
Synonyms: Holliday junction binding
Parent terms: is a DNA secondary structure binding
Aspect: molecular function
Evidence codes: IBA biological aspect of ancestor

Genes annotated directly (4):
- xrcc2 (AAA ATPase domain-containing protein): contributes to, IBA
- DDB_G0285287 (hypothetical protein): contributes to, IBA
- DDB_G0284507 (hypothetical protein): contributes to, IBA
- DDB_G0274841 (hypothetical protein): enables, IBA
